GO term: negative regulation of oligodendrocyte differentiation
Species: Homo sapiens
Database: Gene Ontology annotations
Description: Any process that stops, prevents, or reduces the frequency, rate or extent of oligodendrocyte differentiation.
Identifier: GO:0048715
Synonyms: down regulation of oligodendrocyte differentiation; down-regulation of oligodendrocyte differentiation; downregulation of oligodendrocyte differentiation
Parent terms: is a negative regulation of glial cell differentiation; is a regulation of oligodendrocyte differentiation
Regulates: negatively regulates oligodendrocyte differentiation
Aspect: biological process
Evidence codes: IBA biological aspect of ancestor; IEA electronic annotation; ISS sequence or structural similarity

Genes annotated directly (4):
- DRD3 (dopamine receptor D3): involved in, ISS
- NF1 (neurofibromin 1): involved in, ISS
- DUSP10 (dual specificity phosphatase 10): involved in, IEA
- DAAM2 (dishevelled associated activator of morphogenesis 2): involved in, ISS; IBA; IEA

Genes annotated directly: involved in, ISS; IEA (4):
HES1 HES5 NOTCH1 TMEM98
